Organism: Mus musculus
Source: Alliance of Genome Resources curated wild-type expression
Aspect: anatomical structure

Genes expressed here (142):
- Hey1 (hairy/enhancer-of-split related with YRPW motif 1): (TS15, RNA in situ) PMID:10415358
- Sox6 (SRY (sex determining region Y)-box 6): (TS15, RNA in situ) PMID:7567444
- Nsun5 (NOL1/NOP2/Sun domain family, member 5): (TS15, RNA in situ) PMID:23816522
- Scap (SREBF chaperone): (TS15, RNA in situ) PMID:20059953
- Ascl1 (achaete-scute family bHLH transcription factor 1): (TS15, RNA in situ) PMID:20059953
- Zfp385a (zinc finger protein 385A): (TS15, RNA in situ) PMID:20059953; (TS15, RNA in situ) PMID:24146773
- Phf13 (PHD finger protein 13): (TS15, RNA in situ) PMID:20059953
- Eya4 (EYA transcriptional coactivator and phosphatase 4): (TS15, RNA in situ) PMID:19606496; (TS15, RNA in situ) PMID:20059953
- Ezh2 (enhancer of zeste 2 polycomb repressive complex 2 subunit): (TS15, RNA in situ) PMID:20059953
- Dusp6 (dual specificity phosphatase 6): (TS14, RNA in situ) PMID:18703040
- Snw1 (SNW domain containing 1): (TS15, RNA in situ) PMID:20059953
- Otx1 (orthodenticle homeobox 1): (TS15, RNA in situ) PMID:20059953
- Smarcb1 (SWI/SNF related BAF chromatin remodeling complex subunit B1): (TS15, RNA in situ) PMID:20059953
- Obox1 (oocyte specific homeobox 1): (TS15, RNA in situ) PMID:20059953
- Sp100 (nuclear antigen Sp100): (TS15, RNA in situ) PMID:20059953
- Enpp2 (ectonucleotide pyrophosphatase/phosphodiesterase 2): (TS15, RNA in situ) PMID:20059953
- Snai1 (snail family zinc finger 1): (TS15, RNA in situ) PMID:20059953
- Sp4 (trans-acting transcription factor 4): (TS15, RNA in situ) PMID:20059953
- Dlx5 (distal-less homeobox 5): (TS14, RNA in situ) PMID:10433912
- Siah2 (siah E3 ubiquitin protein ligase 2): (TS15, RNA in situ) PMID:20059953
- Fgf15 (fibroblast growth factor 15): (TS15, RNA in situ) PMID:12915315
- Ppp2r1a (protein phosphatase 2, regulatory subunit A, alpha): (TS15, RNA in situ) PMID:20059953
- Jmjd1c (jumonji domain containing 1C): (TS15, RNA in situ) PMID:20059953
- Fgf18 (fibroblast growth factor 18): (TS15, RNA in situ) PMID:31290205
- Cdip1 (cell death inducing Trp53 target 1): (TS15, RNA in situ) PMID:20059953
- Peg3 (paternally expressed 3): (TS15, RNA in situ) PMID:24146773; (TS15, RNA in situ) PMID:20059953
- Fzd1 (frizzled class receptor 1): (TS15, RNA in situ) PMID:10559494
- Nsun7 (NOL1/NOP2/Sun domain family, member 7): (TS15, RNA in situ) PMID:23816522
- Sall4 (spalt like transcription factor 4): (TS15, RNA in situ) PMID:20059953; (TS15, RNA in situ) PMID:24146773
- Fgf3 (fibroblast growth factor 3): (TS14, RNA in situ) PMID:8631508
- Jarid2 (jumonji and AT-rich interaction domain containing 2): (TS15, RNA in situ) PMID:20059953; (TS15, RNA in situ) PMID:24146773
- Phox2b (paired-like homeobox 2b): (TS15, RNA in situ) PMID:20059953
- Etv5 (ets variant 5): (TS15, RNA in situ) PMID:24146773; (TS15, RNA in situ) PMID:20059953; 1 more
- Mycl (Mycl proto-oncogene, bHLH transcription factor): (TS15, RNA in situ) PMID:20059953
- Gata2 (GATA binding protein 2): (TS15, RNA in situ) PMID:20059953; (TS15, RNA in situ) PMID:24146773
- Sirt2 (sirtuin 2): (TS15, RNA in situ) PMID:20059953
- Hltf (helicase-like transcription factor): (TS15, RNA in situ) PMID:20059953
- Mcc (mutated in colorectal cancers): (TS14, RNA in situ) PMID:22016184
- Irx1 (Iroquois homeobox 1): (TS15, RNA in situ) PMID:20059953; (TS15, RNA in situ) PMID:24146773
- Ell2 (elongation factor for RNA polymerase II 2): (TS15, RNA in situ) PMID:24146773; (TS15, RNA in situ) PMID:20059953
- Zfp326 (zinc finger protein 326): (TS15, RNA in situ) PMID:20059953
- Sub1 (SUB1 homolog, transcriptional regulator): (TS15, RNA in situ) PMID:20059953
- Eya1 (EYA transcriptional coactivator and phosphatase 1): (TS14, RNA in situ) PMID:16916509
- Sox8 (SRY (sex determining region Y)-box 8): (TS15, RNA in situ) PMID:20059953; (TS15, knock-in reporter) PMID:11564878
- Pla2g6 (phospholipase A2, group VI): (TS15, RNA in situ) PMID:20059953
- Gli3 (GLI-Kruppel family member GLI3): (TS15, RNA in situ) PMID:24146773; (TS15, RNA in situ) PMID:20059953
- Gli1 (GLI-Kruppel family member GLI1): (TS15, RNA in situ) PMID:20059953; (TS15, RNA in situ) PMID:24146773
- Fgf10 (fibroblast growth factor 10): (TS14, RNA in situ) PMID:16806848; (TS14, RNA in situ) PMID:12810586; 2 more
- Apcdd1 (adenomatosis polyposis coli down-regulated 1): (TS14, RNA in situ) PMID:16806848
- Dusp9 (dual specificity phosphatase 9): (TS14, RNA in situ) PMID:18058922
- Hey2 (hairy/enhancer-of-split related with YRPW motif 2): (TS15, RNA in situ) PMID:10415358
- Grhl2 (grainyhead like transcription factor 2): (TS15, RNA in situ) PMID:20059953
- Tcf4 (transcription factor 4): (TS15, RNA in situ) PMID:20059953
- Zfp819 (zinc finger protein 819): (TS15, RNA in situ) PMID:20059953
- Pax2 (paired box 2): (TS14, RNA in situ) PMID:14623822; (TS14, RNA in situ) PMID:16916509; 1 more
- Smarca4 (SWI/SNF related, matrix associated, actin dependent regulator of chromatin, subfamily a, member 4): (TS15, RNA in situ) PMID:20059953; (TS15, RNA in situ) PMID:24146773
- Ran (RAN, member RAS oncogene family): (TS14, RNA in situ) PMID:11900983
- Ruvbl2 (RuvB-like AAA ATPase 2): (TS15, RNA in situ) PMID:20059953; (TS15, RNA in situ) PMID:24146773
- Dmtf1l (cyclin D binding myb like transcription factor 1 like): (TS15, RNA in situ) PMID:20059953; (TS15, RNA in situ) PMID:24146773
- Dlx2 (distal-less homeobox 2): (TS14, RNA in situ) PMID:8098616
- Kdm5a (lysine demethylase 5A): (TS15, RNA in situ) PMID:20059953
- Crabp1 (cellular retinoic acid binding protein I): (TS14, RNA in situ) PMID:1849812
- Nedd8 (neural precursor cell expressed, developmentally down-regulated gene 8): (TS15, RNA in situ) PMID:20059953
- Zbtb16 (zinc finger and BTB domain containing 16): (TS14, RNA in situ) PMID:7892256
- Epha7 (Eph receptor A7): (TS14, RNA in situ) PMID:8541219
- Polr2e (polymerase (RNA) II (DNA directed) polypeptide E): (TS15, RNA in situ) PMID:20059953; (TS15, RNA in situ) PMID:24146773
- Ezr (ezrin): (TS15, RNA in situ) PMID:15465499
- Tcf7l1 (transcription factor 7 like 1 (T cell specific, HMG box)): (TS15, RNA in situ) PMID:20059953
- Zfp36l1 (zinc finger protein 36, C3H type-like 1): (TS15, RNA in situ) PMID:20059953
- Tle4 (transducin-like enhancer of split 4): (TS14, RNA in situ) PMID:8892234
- Dot1l (DOT1 like histone lysine methyltransferase): (TS15, knock-in reporter) PMID:18787701
- Pknox2 (Pbx/knotted 1 homeobox 2): (TS15, RNA in situ) PMID:20059953; (TS15, RNA in situ) PMID:24146773
- Tbx1 (T-box 1): (TS14, RNA in situ) PMID:18703040; (TS15, RNA in situ) PMID:11412027
- Pdlim1 (PDZ and LIM domain 1 (elfin)): (TS15, RNA in situ) PMID:24146773; (TS15, RNA in situ) PMID:20059953
- Crabp2 (cellular retinoic acid binding protein II): (TS14, RNA in situ) PMID:1333403
- Six1 (sine oculis-related homeobox 1): (TS15, RNA in situ) PMID:14695375; (TS15, RNA in situ) PMID:19389353; 1 more
- Hmga2 (high mobility group AT-hook 2): (TS15, RNA in situ) PMID:20059953
- Polr2c (polymerase (RNA) II (DNA directed) polypeptide C): (TS15, RNA in situ) PMID:20059953
- Moxd1 (monooxygenase, DBH-like 1): (TS14, RNA in situ) PMID:22008794
- Snrpb (small nuclear ribonucleoprotein B): (TS15, RNA in situ) PMID:20059953
- Pax8 (paired box 8): (TS14, RNA in situ) PMID:16916509; (TS15, RNA in situ) PMID:10471511
- Fgf16 (fibroblast growth factor 16): (TS14, RNA in situ) PMID:18773497
- Nsun2 (NOL1/NOP2/Sun domain family member 2): (TS15, RNA in situ) PMID:23816522
- Tbx3 (T-box 3): (TS15, RNA in situ) PMID:20059953; (TS15, RNA in situ) PMID:24146773
- Tbx10 (T-box 10): (TS15, RNA in situ) PMID:20059953
- Smarce1 (SWI/SNF related BAF chromatin remodeling complex subunit E1): (TS15, RNA in situ) PMID:20059953; (TS15, RNA in situ) PMID:24146773
- Ephb3 (Eph receptor B3): (TS14, RNA in situ) PMID:7947319
- Sox10 (SRY (sex determining region Y)-box 10): (TS14, knock-in reporter) PMID:19748502
- Phf5a (PHD finger protein 5A): (TS15, RNA in situ) PMID:20059953; (TS15, RNA in situ) PMID:24146773
- Nsun3 (NOL1/NOP2/Sun domain family member 3): (TS15, RNA in situ) PMID:23816522
- Cnot9 (CCR4-NOT transcription complex, subunit 9): (TS15, RNA in situ) PMID:20059953; (TS15, RNA in situ) PMID:24146773
- Sp8 (trans-acting transcription factor 8): (TS15, RNA in situ) PMID:24146773; (TS15, RNA in situ) PMID:20059953
- Nupr1 (nuclear protein transcription regulator 1): (TS15, RNA in situ) PMID:20059953
- Rps10 (ribosomal protein S10): (TS15, RNA in situ) PMID:20059953
- Nr2f6 (nuclear receptor subfamily 2, group F, member 6): (TS15, RNA in situ) PMID:20059953
- Neurog1 (neurogenin 1): (TS15, RNA in situ) PMID:9539122
- Pias1 (protein inhibitor of activated STAT 1): (TS15, RNA in situ) PMID:20059953
- Lmx1a (LIM homeobox transcription factor 1 alpha): (TS14, RNA in situ) PMID:18703040; (TS15, RNA in situ) PMID:20059953; 1 more
- Ybx3 (Y box protein 3): (TS15, RNA in situ) PMID:24146773; (TS15, RNA in situ) PMID:20059953
- Satb1 (special AT-rich sequence binding protein 1): (TS15, RNA in situ) PMID:20059953
- Shisa2 (shisa family member 2): (TS15, RNA in situ) PMID:17481602
- Ppargc1a (peroxisome proliferative activated receptor, gamma, coactivator 1 alpha): (TS15, RNA in situ) PMID:20059953
- Lmo4 (LIM domain only 4): (TS15, RNA in situ) PMID:20059953; (TS15, RNA in situ) PMID:24146773
- Sim1 (single-minded family bHLH transcription factor 1): (TS15, RNA in situ) PMID:20059953
- Tbx2 (T-box 2): (TS15, RNA in situ) PMID:24146773; (TS15, RNA in situ) PMID:20059953
- Nsun6 (NOL1/NOP2/Sun domain family member 6): (TS15, RNA in situ) PMID:23816522
- Zmiz2 (zinc finger, MIZ-type containing 2): (TS14, RNA in situ) PMID:18053775
- Six6 (sine oculis-related homeobox 6): (TS15, RNA in situ) PMID:20059953
- Mllt1 (myeloid/lymphoid or mixed-lineage leukemia; translocated to, 1): (TS15, RNA in situ) PMID:20059953
- Bmp4 (bone morphogenetic protein 4): (TS14, RNA in situ) PMID:9547240; (TS14, RNA in situ) PMID:19393343
- Smad2 (SMAD family member 2): (TS15, RNA in situ) PMID:20059953
- Lfng (LFNG O-fucosylpeptide 3-beta-N-acetylglucosaminyltransferase): (TS14, RNA in situ) PMID:18703040; (TS14, RNA in situ) PMID:9547240
- Bmp7 (bone morphogenetic protein 7): (TS14, RNA in situ) PMID:19393343
- Kin (Kin17 DNA and RNA binding protein): (TS15, RNA in situ) PMID:20059953
- Wnt6 (WNT family member 6): (TS14, RNA in situ) PMID:18703040; (TS14, RNA in situ) PMID:16806848
- Scx (scleraxis scleraxis bHLH transcription factor): (TS15, RNA in situ) PMID:24146773; (TS15, RNA in situ) PMID:20059953
- Uhrf1 (ubiquitin-like, containing PHD and RING finger domains, 1): (TS15, RNA in situ) PMID:20059953
- Septin9 (septin 9): (TS14, RNA in situ) PMID:12039034
- Dach2 (dachshund family transcription factor 2): (TS15, RNA in situ) PMID:11287190
- Col2a1 (collagen, type II, alpha 1): (TS14, immunohistochemistry) PMID:1879364
- Ttll6 (tubulin tyrosine ligase-like family, member 6): (TS14, RNA in situ) PMID:14613977
- Nr2e1 (nuclear receptor subfamily 2, group E, member 1): (TS15, RNA in situ) PMID:20059953
- Pdlim4 (PDZ and LIM domain 4): (TS15, RNA in situ) PMID:20059953; (TS15, RNA in situ) PMID:24146773
- Zfp219 (zinc finger protein 219): (TS15, RNA in situ) PMID:20059953; (TS15, RNA in situ) PMID:24146773
- Gadd45g (growth arrest and DNA-damage-inducible 45 gamma): (TS15, RNA in situ) PMID:21843656
- Nr1h4 (nuclear receptor subfamily 1, group H, member 4): (TS15, RNA in situ) PMID:24146773
- Snip1 (Smad nuclear interacting protein 1): (TS15, RNA in situ) PMID:20059953; (TS15, RNA in situ) PMID:24146773
- Notch1 (notch 1): (TS14, immunohistochemistry) PMID:17685488; (TS15, RNA in situ) PMID:8645602
- Alx3 (aristaless-like homeobox 3): (TS15, RNA in situ) PMID:20059953
- Zfp398 (zinc finger protein 398): (TS15, RNA in situ) PMID:20059953
- Pax7 (paired box 7): (TS15, RNA in situ) PMID:20059953
- Dll1 (delta like canonical Notch ligand 1): (TS14, RNA in situ) PMID:18703040
- Rps6ka4 (ribosomal protein S6 kinase A4): (TS15, RNA in situ) PMID:20059953
- Fgfr2 (fibroblast growth factor receptor 2): (TS14, RNA in situ) PMID:12810586
- Foxo1 (forkhead box O1): (TS15, RNA in situ) PMID:20059953
- Hmx3 (H6 homeobox 3): (TS14, knock-in reporter) PMID:9435283; (TS15, knock-in reporter) PMID:9435283
- Dkk2 (dickkopf WNT signaling pathway inhibitor 2): (TS15, RNA in situ) PMID:10495270
- Neurod1 (neurogenic differentiation 1): (TS14, RNA in situ) PMID:18703040
- Epha4 (Eph receptor A4): (TS14, RNA in situ) PMID:9256343; (TS15, RNA in situ) PMID:11403717
- Prrx1 (paired related homeobox 1): (TS15, RNA in situ) PMID:20059953; (TS15, RNA in situ) PMID:24146773
- Gata3 (GATA binding protein 3): (TS14, knock-in reporter) PMID:16806848; (TS14, RNA in situ) PMID:23220102; 1 more
- Sox9 (SRY (sex determining region Y)-box 9): (TS15, RNA in situ) PMID:20059953; (TS15, RNA in situ) PMID:24146773

Further genes annotated to more specific terms (3):
- Isl1 (ISL1 transcription factor, LIM/homeodomain)
- Myo7a (myosin VIIA)
- Rbp1 (retinol binding protein 1, cellular)

Structure: otic pit
Identifier: EMAPA:16536
Parent terms: part of inner ear
Child terms with annotated genes: otic pit epithelium (9)
